Cleavage at junction of stratum corneum and stratum granulosum
Homo sapiens, Human Phenotype Ontology gene annotations

Splitting of the skin (cell-cell adhesion of keratinocytes) localized to the interface between the stratum corneum and stratum granulosum layers of the epidermis.

Identifier: HP:0034838
Parent terms: is a Intra-epidermal blistering

Genes with this phenotype in their diseases (2):
- TGM5 (transglutaminase 5): acral peeling skin syndrome (OMIM:609796, 1/1)
- CDSN (corneodesmosin): peeling skin syndrome 1 (OMIM:270300)
